# TMEM170B

Organism: Homo sapiens
Source: miEAA, miRTarBase mature

microRNAs (52):
- hsa-miR-6771-5p
- hsa-miR-6864-3p
- hsa-miR-4780
- hsa-miR-6859-5p
- hsa-miR-3125
- hsa-miR-6849-3p
- hsa-miR-335-5p
- hsa-miR-183-5p
- hsa-miR-188-5p
- hsa-miR-33a-5p
- hsa-miR-182-5p
- hsa-miR-6749-3p
- hsa-miR-4667-3p
- hsa-miR-3074-3p
- hsa-miR-101-3p
- hsa-miR-3672
- hsa-miR-877-5p
- hsa-miR-495-3p
- hsa-miR-6866-3p
- hsa-miR-376c-3p
- hsa-miR-6780b-3p
- hsa-miR-4755-3p
- hsa-miR-5088-3p
- hsa-miR-4293
- hsa-miR-6746-5p
- hsa-miR-4685-3p
- hsa-miR-5690
- hsa-miR-7977
- hsa-miR-4645-5p
- hsa-miR-5688
- hsa-miR-3622b-5p
- hsa-miR-7-2-3p
- hsa-miR-33b-5p
- hsa-miR-623
- hsa-miR-1271-5p
- hsa-miR-4287
- hsa-miR-1470
- hsa-miR-876-3p
- hsa-miR-3976
- hsa-miR-484
- hsa-miR-128-3p
- hsa-miR-1248
- hsa-miR-4661-3p
- hsa-miR-4469
- hsa-miR-4786-5p
- hsa-miR-4673
- hsa-miR-769-5p
- hsa-miR-323a-5p
- hsa-miR-27a-3p
- hsa-miR-3916
- hsa-miR-96-5p
- hsa-miR-7-1-3p
